Disease: Nanophthalmos 2
Species: Rattus norvegicus
Database: Rat Genome Database disease ontology annotations
Identifier: DOID:9002122
Synonyms: nanophthalmia 2; nanophthalmos, autosomal recessive; NNO2
Parent terms: is a nanophthalmos
Evidence codes: ISO sequence orthology

Genes annotated directly (1):
- Mfrp (membrane frizzled-related protein): ISO from CTD; ISO from OMIM
